HT-1080
Homo sapiens, Enrichr library DepMap CRISPR GeneDependency CellLines 2023

Set type: genes whose CRISPR knockout reduces the fitness of a cancer cell line
Resource: https://depmap.org/

Genes (351):
PUM2, MYCBP, CXXC1, KRT33A, PPM1D, RGPD4, SREK1, OTUD5, KIF14, LYSET, CA5A, COASY, NACA2, DLGAP5, LENG1, ATP5ME, COX11, MAEA, TLN1, COX4I1, UBA6, ISCA1, SETD2, GLMN, TADA2A,
NRAS, MRPS25, VEZF1, FAM50A, DPM2, GLUL, PDPR, RRAGA, NFE2L3, NAA30, ATP2C1, CYP4F11, NDUFV2, LIPT1, CIT, NFKBIE, MBTD1, TNPO1, HJV, MPRIP, KEAP1, MRPL58, WDR26, TUBB4B, ARMC10,
BRI3, PKN2, KRTAP5-1, ESCO2, NDUFS7, EARS2, SOX10, BRK1, NAA35, PABIR1, TNNT2, REV3L, ABI1, PRDX6, PTK2, ZBTB12, ZNF468, RAB10, TWF1, LRRC37B, NDUFA8, STUB1, PCED1B, NDUFB8, MRPL15,
CTAGE9, ARPP19, ARHGEF5, KRTAP10-3, ACSL3, MBTPS2, KCTD10, E2F3, MRPL16, RIPK3, NDUFA1, CCDC74B, PRUNE1, JAZF1, GFM1, BRD1, MRPL11, NCKAP1, LRRC37A3, NUTM2A, RAC3, MXRA7, KGD4, CTNNA1, HOXB5,
HNRNPA1L2, CYC1, ATP5MC1, KLF16, DHX40, SYNCRIP, KIAA1143, GLRX5, RARS2, ARHGAP11A, TCERG1, PARL, COIL, OR4C46, GOT2, C3orf38, MRPL9, UQCRB, LARS2, DNAJA1, CRYGD, VCL, COG2, TRIM61, CMC1,
SINHCAF, NFYA, H2AC7, EIF2AK4, SOCS5, MGAT2, COQ2, NDUFA6, OR1E2, SHOC2, COX10, OR8A1, SEPSECS, ZNF205, HSD17B10, GOLGA6D, PAK2, PDCD6IP, USP17L10, VAPA, CNOT2, COL7A1, NDUFS1, MRPL51, VPS39,
NDUFS2, MIX23, LGALS9B, ITGB5, UBB, SETDB1, NME2, NDUFA2, TAF1D, OR10A4, HSBP1, HAPSTR1, PLEKHM1, CACYBP, ARHGAP1, TLCD1, GCN1, MRPS28, RNF123, MRPS35, SPTSSA, ATP5MG, VPS16, QRSL1, CDK6,
MRPL40, GCSH, SPATA31A7, KIFBP, RSU1, MRPL14, RPP25L, STXBP3, MRPL17, MESD, CCNT1, PNRC2, ITGAV, LIN54, MRPL24, MARCHF5, AQP12B, CHCHD3, COX6C, COG4, ATP5PF, PPP2R2A, CTDNEP1, PPM1J, PRDM10,
PTCD1, PDCL3, GOLGA6L6, GATAD2A, UBR5, MRPL23, MINDY2, MRPL13, NDUFB6, TMSB10, KRTAP10-1, TRMT6, MGAT1, AMY2A, OST4, PHF12, RASA4, MARK2, RRAGC, SHLD2, KIF2C, SLC38A2, CBX1, GOLGA8R, SDHA,
NASP, NPEPPS, VPS54, ADRM1, ILK, ZFP36L1, SMIM3, BAP1, TPRKB, YEATS2, WWTR1, MT2A, RMND5A, MZT2A, RAB7A, SDHB, SFR1, SAP130, CDH2, PMVK, EFR3A, MRPL47, SLC2A1, ARL8B, DLD,
FARS2, FOXC2, PMM2, MRPS17, NDUFB11, SPECC1L, NDUFA10, MRPS7, BRCA1, AURKAIP1, TRIM43, PRB2, CSH2, SEPHS2, KRTAP19-3, PI4KB, JUN, C17orf58, PXN, PSTK, DIDO1, LCE1B, METTL15, KRTAP5-3, MRPS2,
RCE1, ANKRD65, MRPS31, LGALS9, PDK2, ARPC2, CAND1, MED7, MRPL18, TAX1BP3, ALX3, OLFML3, MAPRE1, KRTAP10-9, MPHOSPH8, CYB5B, PSMG1, RSAD1, POT1, SPRING1, SRRM2, PTMS, ITM2B, SLC4A7, TRMT10C,
VPS53, UQCRQ, SPNS1, MRPL28, GOLGA6B, PRDX2, ABHD17A, OR2T8, MRPL48, FBLIM1, GNAQ, UBE2Z, UBIAD1, ATP6V0E1, IMMT, TSC2, NDUFC1, MRPS6, PFDN4, USP19, DLST, MRPS18B, NDUFS3, EIF4H, FOXO3B,
ZW10, GMNN, BBLN, FERMT2, MTMR4, TIMM17A, KRTAP4-8, MDM2, HNRNPA2B1, FOSL1, MRPL50, MRPL3, GPAT2, IDH3A, LIAS, ASS1, MAPK1, ROPN1, GTF3C6, KIF18B, MRPS27, SEC62, MRPL46, LENG8, SLX9,
ZNF284
